TNNT2
Homo sapiens, Harmonizome dataset Pathway Commons Protein-Protein Interactions

troponin T type 2 (cardiac). The protein encoded by this gene is the tropomyosin-binding subunit of the troponin complex, which is located on the thin filament of striated muscles and regulates muscle contraction in response to alterations in intracellular calcium ion concentration. Mutations in this gene have been associated with familial hypertrophic cardiomyopathy as well as with dilated cardiomyopathy. Transcripts for this gene undergo alternative splicing that results in many tissue-specific isoforms, however, the full-length nature of some of these variants has not yet been determined. [provided by RefSeq, Jul 2008] (NCBI Entrez Gene Database, 7139)

Link: http://www.ncbi.nlm.nih.gov/gene/7139
Set type: interacting protein
Association: protein-protein associations from low-throughput or high-throughput protein-protein interaction data
Measurement: association by data aggregation

Genes (77):
- TPCN2 (two pore segment channel 2)
- CATSPER3 (cation channel sperm associated 3)
- TNNC1 (troponin C1, slow skeletal and cardiac type)
- MCOLN1 (mucolipin TRP cation channel 1)
- TRPC3 (transient receptor potential cation channel subfamily C member 3)
- UBC (ubiquitin C)
- STIM1 (stromal interaction molecule 1)
- MAP3K5 (mitogen-activated protein kinase kinase kinase 5)
- TRPC5 (transient receptor potential cation channel subfamily C member 5)
- HTR3B (5-hydroxytryptamine receptor 3B)
- CATSPERD (catsper channel auxiliary subunit delta)
- TRPA1 (transient receptor potential cation channel subfamily A member 1)
- ITPR3 (inositol 1,4,5-trisphosphate receptor type 3)
- APP (amyloid beta precursor protein)
- CNGA1 (cyclic nucleotide gated channel subunit alpha 1)
- RYR1 (ryanodine receptor 1)
- CACNA1D (calcium voltage-gated channel subunit alpha1 D)
- TRPV4 (transient receptor potential cation channel subfamily V member 4)
- CATSPER2 (cation channel sperm associated 2)
- CACNB4 (calcium voltage-gated channel auxiliary subunit beta 4)
- TRPV3 (transient receptor potential cation channel subfamily V member 3)
- ATP2B4 (ATPase plasma membrane Ca2+ transporting 4)
- TNNI1 (troponin I1, slow skeletal type)
- HTR3D (5-hydroxytryptamine receptor 3D)
- MCOLN3 (mucolipin TRP cation channel 3)
- TRPM1 (transient receptor potential cation channel subfamily M member 1)
- TRPM6 (transient receptor potential cation channel subfamily M member 6)
- TRPM8 (transient receptor potential cation channel subfamily M member 8)
- ITPR1 (inositol 1,4,5-trisphosphate receptor type 1)
- TRPV1 (transient receptor potential cation channel subfamily V member 1)
- CLIC2 (CLIC family member 2)
- P2RX1 (purinergic receptor P2X 1)
- CACNA1C (calcium voltage-gated channel subunit alpha1 C)
- CACNA2D3 (calcium voltage-gated channel auxiliary subunit alpha2delta 3)
- HTR3A (5-hydroxytryptamine receptor 3A)
- CATSPERB (catsper channel auxiliary subunit beta)
- TRPM3 (transient receptor potential cation channel subfamily M member 3)
- ATP2B2 (ATPase plasma membrane Ca2+ transporting 2)
- CNGB1 (cyclic nucleotide gated channel subunit beta 1)
- RYR3 (ryanodine receptor 3)
- TRPV2 (transient receptor potential cation channel subfamily V member 2)
- TNNI3 (troponin I3, cardiac type)
- TRPV5 (transient receptor potential cation channel subfamily V member 5)
- HTR3C (5-hydroxytryptamine receptor 3C)
- CACNA1E (calcium voltage-gated channel subunit alpha1 E)
- ATP2B1 (ATPase plasma membrane Ca2+ transporting 1)
- ITPR2 (inositol 1,4,5-trisphosphate receptor type 2)
- TRPM2 (transient receptor potential cation channel subfamily M member 2)
- PRKCA (protein kinase C alpha)
- CACNG2 (calcium voltage-gated channel auxiliary subunit gamma 2)
- CATSPERG (catsper channel auxiliary subunit gamma)
- ATP2B3 (ATPase plasma membrane Ca2+ transporting 3)
- CACNB3 (calcium voltage-gated channel auxiliary subunit beta 3)
- CACNA1A (calcium voltage-gated channel subunit alpha1 A)
- TPCN1 (two pore segment channel 1)
- TRPV6 (transient receptor potential cation channel subfamily V member 6)
- RYR2 (ryanodine receptor 2)
- KDM1A (lysine demethylase 1A)
- CACNG4 (calcium voltage-gated channel auxiliary subunit gamma 4)
- CACNA1B (calcium voltage-gated channel subunit alpha1 B)
- MCOLN2 (mucolipin TRP cation channel 2)
- TRPC4AP (transient receptor potential cation channel subfamily C member 4 associated protein)
- CACNA2D2 (calcium voltage-gated channel auxiliary subunit alpha2delta 2)
- FKBP1B (FKBP prolyl isomerase 1B)
- TPM1 (tropomyosin 1)
- TRDN (triadin)
- SRI (sorcin)
- CACNB2 (calcium voltage-gated channel auxiliary subunit beta 2)
- ORAI1 (ORAI calcium release-activated calcium modulator 1)
- TRPC7 (transient receptor potential cation channel subfamily C member 7)
- CACNB1 (calcium voltage-gated channel auxiliary subunit beta 1)
- CATSPER4 (cation channel sperm associated 4)
- CATSPER1 (cation channel sperm associated 1)
- TRPM7 (transient receptor potential cation channel subfamily M member 7)
- TRPC1 (transient receptor potential cation channel subfamily C member 1)
- TRPC4 (transient receptor potential cation channel subfamily C member 4)
- TRPC6 (transient receptor potential cation channel subfamily C member 6)
